Gene set: Human adenovirus 14 penton protein (gene: L2)
Species: Homo sapiens
Database: Enrichr library Virus-Host PPI P-HIPSTer 2020
Set type: human proteins that interact, or are predicted to interact, with a virus or viral protein
Resource: http://phipster.org/

Genes (11):
- BAG3 (BAG cochaperone 3)
- BRCA1 (BRCA1 DNA repair associated)
- ITGA4 (integrin subunit alpha 4)
- SFN (stratifin)
- STAT3 (signal transducer and activator of transcription 3)
- YWHAB (tyrosine 3-monooxygenase/tryptophan 5-monooxygenase activation protein beta)
- YWHAE (tyrosine 3-monooxygenase/tryptophan 5-monooxygenase activation protein epsilon)
- YWHAG (tyrosine 3-monooxygenase/tryptophan 5-monooxygenase activation protein gamma)
- YWHAH (tyrosine 3-monooxygenase/tryptophan 5-monooxygenase activation protein eta)
- YWHAQ (tyrosine 3-monooxygenase/tryptophan 5-monooxygenase activation protein theta)
- YWHAZ (tyrosine 3-monooxygenase/tryptophan 5-monooxygenase activation protein zeta)
